Organism: Caenorhabditis elegans
Source: WormEnrichr library Phenotypes WormBase 2018
Set type: genes associated with a phenotype

Genes (16):
trcs-2, ned-8, rpl-4, vha-17, let-363, ifg-1, cal-6, eif-1, pigb-1, daf-15, top-3A, C05C8.7, elo-5, rike-1, fib-1, cmd-1

Gene list: gonad degenerate WBPhenotype:0001958
